Set: PMC9019091-41467 2022 29577 MOESM8 ESM.xlsx-GP3 proteins-GP3 Up-Regulated Proteins
Species: Homo sapiens
Database: Enrichr library Rummagene signatures
Study: PMC9019091
Set type: gene sets mined from supplementary tables of open-access papers
Resource: https://rummagene.com/

Labelled up (106):
PON1, PODN, RAPGEF1, ANK1, LILRA1, COL2A1, CNDP1, PRELP, COG3, APOC4, NBEAL1, IGFALS, MICAL2, FCN1, S1PR1, SLFN12L, NOTCH3, COL14A1, APOH, LTBP4, RPS6KA2, SULF1, SENP3, OLFML3, HBZ,
CDKN1C, THBS2, TNXA, DPT, TF, CPN2, TMEM41B, MFAP5, SLIT3, SHBG, ISLR, ITGA8, SLC4A1, SLFN12, LILRB2, LILRA4, CLDN5, LCAT, FBLN2, HMCN1, BGN, LILRB5, NGDN, CPN1, FBLN5,
DAAM2, F11, A1BG, ADGRL4, ASPN, ITIH2, NGFR, APOC3, ITIH1, FCN2, KNG1, EPB42, COL5A1, VPS54, CCDC80, LILRB1, ELN, LTBP2, HGFAC, ECM2, GASK1B, ITGA11, CHD1, APOA1, LILRA3,
AHSG, PEAK1, PCOLCE, ANKRD49, OLFML1, ADD2, COL5A2, MMP2, BCHE, UBE2B, HSPA12B, ANTXR1, LILRA2, CLEC3B, TNXB, FAP, LILRA6, SERPING1, POSTN, PLAC9, PLXDC1, CYP4X1, PROC, MFAP4, COL3A1,
SSC5D, ANGPTL2, DCN, GUCY1A2, LUM, HBQ1
